HIV-1 M:B_MN: curated Gene Ontology annotations
Source: UniProt-GOA
Evidence codes: IDA direct assay; IPI physical interaction; ISS sequence or structural similarity

clathrin-dependent endocytosis of virus by host cell (biological process, GO:0075512)
- env (Envelope glycoprotein gp160): involved in, ISS

fusion of virus membrane with host plasma membrane (biological process, GO:0019064)
- env: involved in, ISS

viral protein processing (biological process, GO:0019082)
- env: involved in, ISS

virion attachment to host cell (biological process, GO:0019062)
- env: involved in, ISS

host cell plasma membrane (cellular component, GO:0020002)
- gag (Gag polyprotein): located in, ISS
- env: located in, ISS

virion membrane (cellular component, GO:0055036)
- gag: located in, ISS

identical protein binding (molecular function, GO:0042802)
- env: enables, IPI with UniProtKB:P05877 PMID:24657436

sequence-specific DNA binding (molecular function, GO:0043565)
- gag: enables, IDA PMID:1304355

tRNA binding (molecular function, GO:0000049)
- gag: enables, IDA PMID:1304355

zinc ion binding (molecular function, GO:0008270)
- gag: enables, IDA PMID:1304355
